Phenotype: trunk (part 2 of 3)
Species: Danio rerio
Database: ZFIN single-gene phenotypes, by affected structure or process
Description: Organism subdivision which is the part of the body posterior to the head and anterior to the post-vent region.
Identifier: ZFA:0001115
Parent terms: is a anatomical entity; is a organism subdivision
Child terms with annotated genes: somite (642); precaudal vertebra (24); coelom (37); trunk vasculature (587)
Aspect: zebrafish anatomy
Further genes annotated only to more specific terms: 898

Genes whose perturbation gives this phenotype, continued:
- fgf16: (bent) WT + MO2-fgf16 ZDB-PUB-060710-6; (bent) WT + MO1-fgf16 ZDB-PUB-060710-6
- fgf4: (bent) WT + MO3-fgf4 ZDB-PUB-090616-6
- fgfr3: (kinked) fgfr3<zf3388/zf3388> (AB) ZDB-PUB-200710-20; (kinked) fgfr3<zf3389/zf3389> (AB) ZDB-PUB-200710-20
- fhl1a: (decreased length) WT + MO1-fhl1a ZDB-PUB-130312-7; (decreased length) WT + MO2-fhl1a ZDB-PUB-130312-7; (decreased length) WT + MO1-fhl1a + MO2-fhl1a + MO4-tp53 ZDB-PUB-130312-7; 1 more
- fkrp: (contractile muscle fiber disorganized) AB + MO1-fkrp ZDB-PUB-080515-15; (decreased amount) fkrp<zf3515/zf3515> (TU) ZDB-PUB-210601-1; (absent) fkrp<zf3515/zf3515> (TU) ZDB-PUB-210601-1
- flcn: (cell death increased occurrence) AB + MO3-flcn ZDB-PUB-160709-3
- flvcr1: (decreased length) WT + MO3-flvcr1 ZDB-PUB-150325-14
- fn1a: (interstitial matrix morphology) s843Tg + MO3-fn1a ZDB-PUB-120905-5; (shortened) fn1a<tl43c/tl43c> (AB/TU) ZDB-PUB-220623-10
- foxd3: (dorsal region mislocalised) foxd3<zdf10/zdf10> ZDB-PUB-210114-18; (iridophore decreased amount) foxd3<m188> (AB) ZDB-PUB-061020-11; (has extra parts of type melanocyte) foxd3<ct110aRGt/ct110aRGt> ZDB-PUB-121220-10; 1 more
- foxh1: (curved ventral) foxh1<m768/m768> (AB) ZDB-PUB-970210-6
- foxi1: (bent) foxi1<hi1321Tg/hi1321Tg> ZDB-PUB-040708-1; (decreased thickness) foxi1<hi1321Tg/hi1321Tg> ZDB-PUB-040708-1
- gas7a: (anatomical axis curved) TU + MO2-gas7a ZDB-PUB-121102-19
- gata4: (lacks parts or has fewer parts of type neuromast) WT + MO1-gata4 ZDB-PUB-121019-9
- gba1: (curved ventral) gba1<sa1621/sa1621> ZDB-PUB-141019-3; (increased curvature) gba1<zf3252/zf3252> (AB/TL) ZDB-PUB-220323-35; (curved) gba1<zf3252/zf3252> (AB/TL) ZDB-PUB-220323-35
- gch2: (xanthophore discolored) gch2<vc44/vc44> ZDB-PUB-190322-11
- gdf11: (increased length) gdf11<b1396/b1396> ZDB-PUB-210612-1
- gdf3: (curved) AB + MO2-gdf3 ZDB-PUB-120529-17; (neuron development disrupted) AB + MO2-gdf3 ZDB-PUB-120529-17; (mesoderm absent) gdf3<fb20a/fb20a> ZDB-PUB-180802-10
- gdpd5b: (curved) WT + MO1-gdpd5b ZDB-PUB-171206-2
- gja2: (decreased angle to whole organism anterior-posterior axis) gja2<mi264/mi264> ZDB-PUB-111122-6
- gle1: (curved dorsal) AB + MO1-gle1 + MO2-gle1 ZDB-PUB-200528-12
- glis2b: (curved) WT + MO1-glis2b ZDB-PUB-131025-1
- glra1: (decreased length) glra1<udm105/udm105> ZDB-PUB-190507-20
- glrbb: (slow muscle cell disorganized) glrbb<tp221/tp221> ZDB-PUB-050607-5
- gnas: (curved) AB + MO1-gnas + MO2-gnas ZDB-PUB-241218-8
- gne: (hypoplastic) WT + MO1-gne ZDB-PUB-140410-12; (hypoplastic) WT + MO2-gne ZDB-PUB-140410-12
- gnl3l: (decreased thickness) gnl3l<hi1437Tg/hi1437Tg> ZDB-PUB-040708-1
- golga2: (curved dorsal) AB + MO2-golga2 ZDB-PUB-160109-10; (curved dorsal) AB + MO1-golga2 ZDB-PUB-160109-10
- gon4lb: (decreased length) gon4lb<vu66/vu66> ZDB-PUB-180405-9; (posterior side increased amount) gon4lb<tu24/tu24> ZDB-PUB-100105-1
- gpc4: (decreased length) gpc4<m818/m818> ZDB-PUB-180405-9; (decreased length) gpc4<hi1688Tg/hi1688Tg> ZDB-PUB-040708-1
- gper1: (decreased size) WT + MO1-gper1 ZDB-PUB-130422-13; (decreased size) WT + MO2-gper1 ZDB-PUB-130422-13
- grb2b: (vascular lymphangioblast absent) grb2b<mu404/mu404> ZDB-PUB-210309-4
- grhl2a: (shortened) WT + MO2-grhl2a ZDB-PUB-120111-25; (increased width) WT + MO2-grhl2a ZDB-PUB-120111-25
- gria2a: (apoptotic process increased process quality) WT + MO1-gria2a ZDB-PUB-140514-8
- grik5: (hemorrhagic) la116Tg + MO1-grik5 ZDB-PUB-190305-2
- gtpbp4: (decreased thickness) gtpbp4<hi2345Tg/hi2345Tg> ZDB-PUB-040708-1
- hacl2: (malformed) WT + MO1-ilvbl ZDB-PUB-151109-1; (absent) WT + MO1-ilvbl ZDB-PUB-151109-1
- hars: (decreased thickness) hars<cq34/cq34> ZDB-PUB-180511-5
- hax1: (myeloid leukocyte decreased amount) TU + MO1-hax1 ZDB-PUB-200426-10; (monocyte decreased amount) TU + MO1-hax1 ZDB-PUB-200426-10; (neutrophil decreased amount) i114Tg + CRISPR1-hax1 ZDB-PUB-200426-10
- hdac1: (curved) hdac1<is70/is70> ZDB-PUB-180622-18; (curved) hdac1<b382/b382> ZDB-PUB-070827-25; (curved) WT + MO1-hdac1 ZDB-PUB-070827-25; 3 more
- heatr1: (decreased thickness) heatr1<hi932Tg/hi932Tg> ZDB-PUB-040708-1
- heg1: (hematopoietic multipotent progenitor cell decreased amount) WT + MO1-heg1 ZDB-PUB-110823-3
- her2: (bent) TU + MO2-her2 ZDB-PUB-141203-63
- her8a: (bent) TU + MO1-her8a ZDB-PUB-110519-34; (bent) TU + MO2-her8a ZDB-PUB-110519-34
- hes6: (has fewer parts of type myotome) hes6<zm00012575Tg/zm00012575Tg> (AB) ZDB-PUB-100726-3
- hhex: (lymph vessel absent) hhex<s722/s722>; nz101Tg ZDB-PUB-180715-2; (lymph vessel absent) hhex<s721/s721>; nz101Tg ZDB-PUB-180715-2
- hif1ab: (motor neuron increased amount) WT + MO3-hif1ab ZDB-PUB-151219-3
- hip1: (decreased width) WT + MO1-hip1 ZDB-PUB-100211-32; (decreased width) WT + MO2-hip1 ZDB-PUB-100211-32
- hmgcrb (3-hydroxy-3-methylglutaryl-CoA reductase b): (neural crest cell decreased distribution) hmgcrb<s617/s617> ZDB-PUB-160805-4; (neural crest cell decreased amount) hmgcrb<s617/s617> ZDB-PUB-160805-4; (neural crest cell migration delayed) hmgcrb<s617/+> ZDB-PUB-160805-4; 3 more
- hmgn1b: (anterior-posterior axis increased curvature) WT + MO1-hmgn1b + MO2-hmgn1b ZDB-PUB-190925-13; (anterior-posterior axis increased curvature) WT + MO1-hmgn1b ZDB-PUB-190925-13; (anterior-posterior axis increased curvature) WT + MO2-hmgn1b ZDB-PUB-190925-13
- hoxa1a: (curved) AB + MO1-hoxa1a ZDB-PUB-230322-33
- hoxb1b: (curved) AB + MO3-hoxb1b ZDB-PUB-230322-33
- hoxb5b: (morphology) WT + MO2-hoxb5b ZDB-PUB-200804-7
- hsd17b4: (curved) WT + MO1-hsd17b4 ZDB-PUB-160812-13
- hspa5: (degenerate) hspa5<hi1743Tg/hi1743Tg> ZDB-PUB-040708-1
- hspa8: (decreased thickness) hspa8<hi138Tg/hi138Tg> ZDB-PUB-040708-1
- hspg2: (kinked) WT + MO1-hspg2 ZDB-PUB-080429-1; (kinked) WT + MO3-hspg2 ZDB-PUB-080429-1; (kinked) WT + MO1-hspg2 + MO4-tp53 ZDB-PUB-080429-1; 1 more
- htt: (larval melanophore stripe misaligned with whole organism anterior-posterior axis) WT + MO1-htt ZDB-PUB-070629-2; (melanocyte disorganized) WT + MO1-htt ZDB-PUB-070629-2; (melanocyte disorganized) WT + MO2-htt ZDB-PUB-070629-2; 1 more
- hwa: (anterior region decreased amount) hwa<tsu01sm> ZDB-PUB-181127-52
- iars1: (increased amount) iars1<y68/y68> ZDB-PUB-160130-9
- id3: (decreased size) WT + MO1-id3 ZDB-PUB-101115-13
- ids: (decreased size) WT + MO1-ids ZDB-PUB-090921-29; (neural tube decreased amount) ia11Tg + MO1-ids ZDB-PUB-170324-4
- ift172: (curved ventral) ift172<hi2211Tg/hi2211Tg> ZDB-PUB-130726-12; (curved) ift172<hi2211Tg/hi2211Tg> ZDB-PUB-040708-1; (undulate) ift172<hi2211Tg/hi2211Tg> ZDB-PUB-040708-1; 3 more
- ift27: (curved ventral) AB/TU + MO1-ift27 ZDB-PUB-111129-9
- ift38: (curved ventral) AB/TU + MO3-cluap1 ZDB-PUB-111129-9; (curved ventral) cluap1<hi3959aTg/hi3959aTg> (AB/TU) ZDB-PUB-111129-9; (curved ventral) cluap1<hi3959aTg/hi3959aTg> ZDB-PUB-040708-1; 2 more
- ift46: (anatomical axis curved) WT + MO2-ift46 ZDB-PUB-150301-13
- ift54: (curved) WT + MO1-traf3ip1 ZDB-PUB-170124-15
- ift56: (edematous) AB + MO2-ift56 ZDB-PUB-120702-38
- ift57: (curved ventral) ift57<hi3417Tg/hi3417Tg> ZDB-PUB-040708-1; (undulate) ift57<hi3417Tg/hi3417Tg> ZDB-PUB-040708-1; (curved) ift57<hi3417Tg/hi3417Tg> ZDB-PUB-040708-1
- ift74: (anterior-posterior axis shortened) WT + MO2-ift74 ZDB-PUB-160804-5; (anterior-posterior axis shortened) WT + MO1-ift74 ZDB-PUB-160804-5; (anterior-posterior axis shortened) WT + CRISPR1-ift74 ZDB-PUB-160804-5
- ift88: (curved ventral) ift88<tz288/tz288> ZDB-PUB-181114-25; (curved) WT + MO1-ift88 ZDB-PUB-110613-39
- igf2a: (has fewer parts of type somite) AB/TU + MO1-igf2a + MO2-igf2a + MO4-tp53 ZDB-PUB-090518-24
- igf2b: (has fewer parts of type somite) AB/TU + MO1-igf2b + MO2-igf2b ZDB-PUB-090518-24
- ihha: (increased curvature) em2Tg + MO1-ihha + MO4-tp53 ZDB-PUB-180331-4
- ik: (dorsal region decreased amount) ik<zf3518/zf3518> ZDB-PUB-210402-1; (curved) ik<zf3518/zf3518> ZDB-PUB-210402-1; (curved ventral) ik<zf3518/zf3518> ZDB-PUB-210402-1
- il34 (interleukin 34): (macrophage decreased amount) il34<re03/re03>; gl22Tg ZDB-PUB-190216-3
- il7r: (curved ventral) WT + MO2-il7r ZDB-PUB-170419-10
- invs: (curved ventral) WT + MO1-invs ZDB-PUB-160226-23
- ip6k2a: (decreased size) WT + MO3-ip6k2a ZDB-PUB-101101-11
- ipo13b: (curved) AB + MO1-ipo13b ZDB-PUB-180428-4
- iqgap3 (IQ motif containing GTPase activating protein 3): (truncated) WT + MO1-iqgap3 + MO5-tp53 ZDB-PUB-150820-4
- irf8: (macrophage decreased amount) irf8<hkz26/hkz26>; hkz015tTg/hkz015tTg ZDB-PUB-161215-22; (macrophage shape) irf8<hkz26/hkz26>; hkz015tTg/hkz015tTg ZDB-PUB-161215-22; (ventral region absent) irf8<st95/st95> ZDB-PUB-181109-2; 1 more
- itga5: (interstitial matrix morphology) s843Tg + MO2-itga5 + MO3-itga5 ZDB-PUB-120905-5
- itga9: (edematous) y1Tg; y206Tg + MO3-itga9 ZDB-PUB-150307-2; (edematous) y1Tg; y206Tg + MO2-itga9 ZDB-PUB-150307-2
- jag1b: (mucus secreting cell decreased amount) jag1b<jj59/jj59> ZDB-PUB-211230-51
- jag2a: (mucus secreting cell decreased amount) jag2a<sa10076/sa10076> ZDB-PUB-211230-51
- josd1: (necrotic) AB + MO1-josd1 ZDB-PUB-100105-30
- kars1: (apoptotic process increased occurrence) kars1<omf1/omf1> (NHGRI-1) ZDB-PUB-210629-14; (degenerate) kars1<hi2586Tg/hi2586Tg> ZDB-PUB-040708-1
- katnip: (edematous) WT + MO1-katnip ZDB-PUB-160602-19; (edematous) WT + MO2-katnip ZDB-PUB-160602-19
- kcna1a: (musculoskeletal movement increased magnitude) kcna1a<p181/p181> ZDB-PUB-210602-11
- kctd10: (curved) WT + MO2-kctd10 ZDB-PUB-140513-196; (decreased size) WT + MO2-kctd10 ZDB-PUB-140513-196
- kdm2aa: (melanoma present) kdm2aa<sa898/sa898> ZDB-PUB-170815-1
- kif11: (sigmoid) kif11<hi486Tg/hi486Tg> ZDB-PUB-040708-1
- kif20a: (decreased length) WT + MO1-kif20a ZDB-PUB-180123-13
- kif23 (kinesin family member 23): (necrotic) kif23<hi1730Tg/hi1730Tg> ZDB-PUB-040708-1
- kif7: (curved) kif7<zf3491/+>; kif7<co63/+> (AB) ZDB-PUB-210101-23
- kita: (melanophore stripe disorganized) kita<b5/b5> ZDB-PUB-091215-35
- klhl40a: (curved) WT + MO1-klhl40a ZDB-PUB-130709-27
- klhl40b: (curved) WT + MO1-klhl40b ZDB-PUB-130709-27
- kmt5aa (lysine methyltransferase 5Aa): (decreased length) TU + MO1-kmt5aa ZDB-PUB-110207-18
- knz: (curved) knz<tft78/tft78> (AB) ZDB-PUB-110119-23
- kremen1 (kringle containing transmembrane protein 1): (posterior region has fewer parts of type neuromast) kremen1<nl10/nl10>; zf106Tg ZDB-PUB-140720-5
- krit1 (KRIT1 ankyrin repeat containing): (hematopoietic multipotent progenitor cell decreased amount) WT + MO2-krit1 ZDB-PUB-110823-3
- lamb1a: (decreased length) lamb1a<hi1113bTg/hi1113bTg> ZDB-PUB-040708-1; (curved dorsal) lamb1a<hi1113bTg/hi1113bTg> ZDB-PUB-040708-1
- lamc1: (decreased length) lamc1<hi2557Tg/hi2557Tg> ZDB-PUB-040708-1; (decreased length) lamc1<wi390Tg/wi390Tg> ZDB-PUB-121120-13
- lamc3: (increased distribution) AB + MO1-lamc3 + MO4-tp53 ZDB-PUB-180209-2; (spatial pattern) AB + MO1-lamc3 + MO4-tp53 ZDB-PUB-180209-2
- large2: (deformed) WT + MO1-large2 ZDB-PUB-080722-15
- larp6a: (absent) larp6a<kg139/kg139> (AB) ZDB-PUB-200216-3
- lasp1: (decreased size) AB + MO1-lasp1 + MO2-lasp1 ZDB-PUB-230122-16; (decreased size) AB + MO1-lasp1 + MO2-lasp1 + MO4-tp53 ZDB-PUB-230122-16
- lbx2: (ventral region absent) AB/TU + MO4-tp53 + MO5-lbx2 + MO8-lbx2 ZDB-PUB-141106-9; (posterior region absent) AB/TU + MO4-tp53 + MO5-lbx2 + MO8-lbx2 ZDB-PUB-141106-9; (ventral region absent) AB/TU + MO4-tp53 + MO6-lbx2 + MO7-lbx2 ZDB-PUB-141106-9; 1 more
- ldb3a: (curved) WT + MO1-ldb3a ZDB-PUB-150414-8
- leo1: (melanocyte decreased amount) leo1<la1186/la1186> ZDB-PUB-100302-4; (xanthophore decreased amount) leo1<la1186/la1186> ZDB-PUB-100302-4; (melanoblast decreased amount) leo1<la1186/la1186> ZDB-PUB-100302-4
- lepa: (kinked) WT + MO3-lepa ZDB-PUB-120802-10; (kinked) WT + MO2-lepa ZDB-PUB-120802-10
- lepr: (kinked) WT + MO1-lepr ZDB-PUB-120802-10
- lgi1a: (decreased length) TU + MO2-lgi1a ZDB-PUB-100910-37
- lin9 (lin-9 DREAM MuvB core complex component): (curved dorsal) AB/TU + MO1-lin9 ZDB-PUB-090318-10; (curved dorsal) AB/TU + MO2-lin9 ZDB-PUB-090318-10
- lmna: (apoptotic) WT + MO5-lmna ZDB-PUB-110512-13
- lmo2: (intersegmental vessel morphology) sd2Tg; y1Tg + MO1-lmo2 + MO2-lmo2 ZDB-PUB-130110-15
- lpar1: (edematous) AB + MO1-lpar1 ZDB-PUB-080714-11; (edematous) y1Tg + MO1-lpar1 ZDB-PUB-080714-11
- lrrc8aa: (morphology) EKW + MO1-lrrc8aa ZDB-PUB-161001-4
- lsm7: (kinked) WT + CRISPR1-lsm7 ZDB-PUB-220121-6; (bent) WT + CRISPR1-lsm7 ZDB-PUB-220121-6
- ltk: (dermis has fewer parts of type melanocyte) ltk<j9s1/j9s1> ZDB-PUB-130710-127; (dermis lacks all parts of type iridophore) ltk<j9s1/j9s1> ZDB-PUB-130710-127; (melanocyte mislocalised) ltk<j9s1/j9s1> ZDB-PUB-130710-127; 9 more
- lum: (malformed) AB/TU + MO1-lum ZDB-PUB-210311-8
- lyo: (curved) lyo<tft69/tft69> (AB) ZDB-PUB-110119-23
- lypd6: (decreased size) WT + MO1-lypd6 ZDB-PUB-130905-3
- mafbb (v-maf avian musculoaponeurotic fibrosarcoma oncogene homolog Bb): (ventral region increased distribution) mafbb<zf3556/zf3556> (AB) ZDB-PUB-210407-42
- magoh: (curved ventral) magoh<oz37/oz37> ZDB-PUB-200606-31
- mak16: (decreased thickness) mak16<hi1055aTg/hi1055aTg> ZDB-PUB-040708-1; (has fewer parts of type motor neuron axon) mak16<hi1055aTg/hi1055aTg> (AB/TU) ZDB-PUB-100910-14; (has fewer parts of type nerve glial cell (sensu Vertebrata)) mak16<hi1055aTg/hi1055aTg> (AB/TU) ZDB-PUB-100910-14; 1 more
- mapk3: (decreased length) WT + MO3-mapk3 ZDB-PUB-080501-2
- mapk7: (curved) AB + MO1-mapk7 ZDB-PUB-180723-2
- matn1: (curved) WT + MO3-matn1 ZDB-PUB-140123-12; (curved) WT + MO3-matn1 + MO4-tp53 ZDB-PUB-140123-12
- mb: (curved) WT + MO1-mb ZDB-PUB-090424-13
- mc1r: (melanocyte decreased amount) mc1r<iim18/iim18> (TU) ZDB-PUB-190701-16; (melanocyte decreased amount) mc1r<iim19/iim19> (TU) ZDB-PUB-190701-16; (melanocyte decreased amount) mc1r<iim17/iim17> (TU) ZDB-PUB-190701-16
- mcm2: (undulate) mcm2<hi1244Tg/hi1244Tg> ZDB-PUB-040708-1
- mcm7: (curved dorsal) mcm7<hi1411Tg/hi1411Tg> ZDB-PUB-040708-1; (decreased thickness) mcm7<hi1411Tg/hi1411Tg> ZDB-PUB-040708-1; (bent) mcm7<hi1411Tg/hi1411Tg> ZDB-PUB-040708-1; 1 more
- mdm2: (shortened) mdm2<sq28/sq28> ZDB-PUB-150311-20; (shortened) mdm2<sq27/sq27> ZDB-PUB-150311-20; (shortened) mdm2<sq26/sq26> ZDB-PUB-150311-20; 4 more
- megf6b (multiple EGF-like-domains 6b): (melanocyte increased amount) megf6b<z48/z48> ZDB-PUB-201008-11
- meox1: (melanocyte mislocalised) meox1<tm26/tm26> ZDB-PUB-130710-127; (iridophore mislocalised) meox1<tm26/tm26> ZDB-PUB-130710-127; (melanophore stripe malformed) meox1<tm26/tm26> ZDB-PUB-130710-127; 2 more
- mep1a.2: (epidermis morphology) WT + MO1-mep1a.2 ZDB-PUB-100126-17
- mep1ba (meprin A subunit beta a): (disorganized) WT + MO1-mep1ba ZDB-PUB-100126-17
- mfge8a: (curved dorsal) AB + MO1-mfge8a ZDB-PUB-230215-35
- mfn2 (mitofusin 2): (edematous) WT + MO1-mfn2 ZDB-PUB-101027-4
- mia2: (muscle increased amount) mia2<mw91/mw91>; mw85Tg ZDB-PUB-210114-16
- mib1: (curved dorsal) mib1<hi904Tg/hi904Tg> ZDB-PUB-040708-1; (curved) mib1<ta52b/ta52b> ZDB-PUB-011010-4; (pigmentation decreased process quality) mib1<ta52b/ta52b> ZDB-PUB-011010-4; 5 more
- mir142a: (increased amount) mir142a<ioz13/ioz13> ZDB-PUB-170214-237; (decreased amount) mir142a<ioz13/ioz13> ZDB-PUB-170214-237
- mitfa: (dermis lacks all parts of type melanocyte) mitfa<w2/w2> ZDB-PUB-130710-127; (iridophore mislocalised) mitfa<w2/w2> ZDB-PUB-130710-127; (medial region absent) mitfa<b692/b692> ZDB-PUB-181005-7; 2 more
- mkrn2: (curved ventral) AB + MO1-mkrn2 ZDB-PUB-200528-12
- mpv17: (melanophore stripe decreased amount) mpv17<b18/b18> ZDB-PUB-130729-5; (iridophore absence of anatomical entity) mpv17<cig10b/cig10b> ZDB-PUB-210922-6; (melanocyte decreased amount) mpv17<cig10b/cig10b> ZDB-PUB-210922-6; 5 more
- mrpl24: (curved) AB + MO2-mrpl24 ZDB-PUB-200429-17
- msmo1: (decreased amount) msmo1<nu7/nu7> ZDB-PUB-200521-6
- mtm1: (curved dorsal) WT + MO1-mtm1 ZDB-PUB-090217-12; (curved dorsal) AB + MO4-mtm1 ZDB-PUB-130710-122
- mtmr12: (curved dorsal) AB + MO2-mtmr12 ZDB-PUB-130710-122
- mtmr14: (morphology) WT + MO1-mtmr14 ZDB-PUB-100420-43
- mtmr8: (decreased length) WT + MO1-mtmr8 ZDB-PUB-090330-17; (curved ventral) WT + MO1-mtmr8 ZDB-PUB-090330-17
- mtor: (curved ventral) mtor<xu015Gt/xu015Gt> ZDB-PUB-160118-4
- mvda: (angiogenesis decreased process quality) y1Tg + MO1-mvda ZDB-PUB-210601-2
- myb: (decreased length) WT + MO1-myb ZDB-PUB-080801-18
- mybbp1a: (decreased thickness) mybbp1a<hi1552Tg/hi1552Tg> ZDB-PUB-040708-1; (necrotic) mybbp1a<hi1552Tg/hi1552Tg> ZDB-PUB-040708-1
- mybpc1: (skeletal muscle increased amount) TU + MO4-mybpc1 ZDB-PUB-160330-7
- mybpc2b: (skeletal muscle decreased amount) TU + MO2-mybpc2b ZDB-PUB-160330-7; (skeletal muscle increased amount) TU + MO2-mybpc2b ZDB-PUB-160330-7; (skeletal muscle decreased amount) TU + MO1-mybpc2b ZDB-PUB-160330-7
- mych: (increased width) AB + MO1-mych ZDB-PUB-080501-11; (decreased length) AB + MO1-mych + MO2-mych ZDB-PUB-080501-11; (decreased length) AB + MO2-mych ZDB-PUB-080501-11; 1 more
- myf6: (curved ventral) WT + MO2-myf6 + MO3-myf6 ZDB-PUB-080306-21; (curved ventral) WT + MO1-myf6 ZDB-PUB-080306-21; (curved ventral) WT + MO3-myf6 ZDB-PUB-080306-21; 1 more
- mymk (myomaker, myoblast fusion factor): (decreased width) mymk<cl201/cl201> (AB) ZDB-PUB-170707-4
- myo18aa (myosin XVIIIAa): (bent) WT + MO1-myo18aa ZDB-PUB-140828-5
- myo18ab: (bent) WT + MO1-myo18ab ZDB-PUB-140828-5
- myot: (curved) WT + MO1-myot ZDB-PUB-150414-8
- naca: (curved ventral) naca<hi5Tg/hi5Tg> ZDB-PUB-991102-1; (bent) naca<hi5Tg/hi5Tg> ZDB-PUB-991102-1; (necrotic) naca<hi5Tg/hi5Tg> ZDB-PUB-040708-1
- nat8: (shortened) TU + MO1-nat8 ZDB-PUB-140816-15; (shortened) TU + MO2-nat8 ZDB-PUB-140816-15
- ndr1: (anterior-posterior axis bifurcated) ndr1<hi975Tg/hi975Tg> ZDB-PUB-081203-33
- ndr2: (curved ventral) ndr2<m294/m294> (AB) ZDB-PUB-970210-6; (curved ventral) ndr2<m122/m122> (AB) ZDB-PUB-970210-6; (curved ventral) ndr2<hi2718aTg/hi2718aTg> ZDB-PUB-040708-1; 1 more
- neb: (decreased thickness) neb<hu2849/hu2849> (AB) ZDB-PUB-120105-28; (decreased thickness) neb<sa906/sa906> ZDB-PUB-180601-1
- neflb: (bent) AB + MO1-neflb ZDB-PUB-181221-6; (bent) AB + MO1-neflb + MO4-tp53 ZDB-PUB-181221-6
- nek8: (curved ventral) li1Tg + MO1-nek8 ZDB-PUB-130710-56
- nf2b: (bent) nf2b<hi3332Tg/hi3332Tg> ZDB-PUB-040708-1
- nfkb2: (intersegmental vessel branchiness) y1Tg + MO2-nfkb2 ZDB-PUB-170809-8
- nifk: (decreased thickness) nifk<hi1581Tg/hi1581Tg> ZDB-PUB-040708-1; (necrotic) nifk<hi1581Tg/hi1581Tg> ZDB-PUB-040708-1
- nkap: (decreased thickness) nkap<hi1477Tg/hi1477Tg> ZDB-PUB-040708-1; (necrotic) nkap<hi1477Tg/hi1477Tg> ZDB-PUB-040708-1
- nme5: (curved) AB + MO1-nme5 ZDB-PUB-200403-112
- noc3l: (decreased thickness) noc3l<hi1019Tg/hi1019Tg> ZDB-PUB-040708-1; (apoptotic) noc3l<hi1019Tg/hi1019Tg> ZDB-PUB-090106-2
- nono: (increased thickness) WT + MO1-nono ZDB-PUB-151109-1; (decreased length) WT + MO1-nono ZDB-PUB-151109-1
- nop14: (decreased thickness) nop14<hi63Tg/hi63Tg> ZDB-PUB-040708-1
- nop56: (neuromuscular junction decreased distribution) nop56<sa12582/sa12582> ZDB-PUB-220827-10; (neuromuscular junction spatial pattern) nop56<sa12582/sa12582> ZDB-PUB-220827-10; (decreased thickness) nop56<hi3101Tg/hi3101Tg> ZDB-PUB-040708-1; 1 more
- nop58: (decreased thickness) nop58<hi3118Tg/hi3118Tg> ZDB-PUB-040708-1
- nostrin: (curved) AB + MO4-nostrin ZDB-PUB-130904-20
- notch1a: (mucus secreting cell increased amount) notch1a<th35b/th35b> ZDB-PUB-211230-51; (has fewer parts of type somite) notch1a<tx201/tx201> ZDB-PUB-970210-13
- npas4l: (endothelial cell absent) npas4l<t22499/t22499> ZDB-PUB-090319-10
- npc1 (Niemann-Pick disease, type C1): (cholesterol increased amount) npc1<hg37/hg37> ZDB-PUB-180824-1; (sterol spatial pattern) WT + MO1-npc1 ZDB-PUB-110602-8
- npc2.1: (dorsal margin decreased amount) npc2.1<y536/y536> (EKW) ZDB-PUB-210317-6; (cholesterol increased amount) npc2.1<y536/y536> (EKW) ZDB-PUB-210317-6
- nphp3 (nephronophthisis 3): (curved ventral) li1Tg + MO2-nphp3 ZDB-PUB-130710-56
- nphp4: (increased curvature) WT + MO2-nphp4 ZDB-PUB-110518-11
- nudcd2: (curved) TU + MO1-nudcd2 ZDB-PUB-210905-2
- nup133: (curved) WT + MO1-nup133 ZDB-PUB-181115-9
- nup205: (curved dorsal) nup205<hi557Tg/hi557Tg> ZDB-PUB-040708-1
- nup88: (anterior region apoptotic) nup88<sa2206/sa2206> (AB) ZDB-PUB-181215-9
- nusap1: (decreased length) AB + MO1-nusap1 ZDB-PUB-110110-20
- nxf1b: (necrotic) nxf1b<hi3248Tg/hi3248Tg> ZDB-PUB-040708-1
- odad4: (curved) WT + MO1-odad4 ZDB-PUB-150411-2
- olfm1a: (deformed) WT + MO1-olfm1a ZDB-PUB-080801-19
- optn: (cell apoptotic) optn<sa143/sa143> ZDB-PUB-141021-3
- otub1a: (decreased thickness) AB + MO1-otub1a ZDB-PUB-100105-30
- otud3: (necrotic) AB + MO1-otud3 ZDB-PUB-100105-30
- otud4: (decreased thickness) AB + MO1-otud4 ZDB-PUB-100105-30
- otud5b: (bent) AB + MO1-otud5b ZDB-PUB-100105-30
- pals1a: (curved dorsal) pals1a<hi2226Tg/hi2226Tg> ZDB-PUB-040708-1; (curved ventral) pals1a<s305/s305> ZDB-PUB-071210-33
- pappa2: (curved ventral) WT + MO2-pappa2 + MO4-tp53 ZDB-PUB-140923-23; (curved ventral) WT + MO3-pappa2 + MO4-tp53 ZDB-PUB-140923-23; (curved ventral) WT + MO1-pappa2 + MO4-tp53 ZDB-PUB-140923-23
- pax3a: (xanthophore absent) WT + MO3-pax3a ZDB-PUB-080422-3; (xanthophore colorless) sb3Tg + MO3-pax3a ZDB-PUB-080422-3; (melanocyte increased amount) WT + MO3-pax3a ZDB-PUB-080422-3; 5 more
- pax7a: (xanthophore colored) WT + MO1-pax7a ZDB-PUB-080422-3
- pcdh10a: (increased amount) pcdh10a<co1000/co1000> ZDB-PUB-180401-3
- pcna: (curved) pcna<kh28/kh28> ZDB-PUB-210815-5; (curved) pcna<kh31/kh31> ZDB-PUB-210815-5; (curved) pcna<kh30/kh30> ZDB-PUB-210815-5
- pcsk5a (proprotein convertase subtilisin/kexin type 5a): (curved) WT + MO2-pcsk5a ZDB-PUB-101011-29; (curved) WT + MO1-pcsk5a ZDB-PUB-101011-29
- pdcd7: (degenerate) pdcd7<hi1722Tg/hi1722Tg> ZDB-PUB-040708-1
- pde1a (phosphodiesterase 1A, calmodulin-dependent): (increased curvature) WT + MO3-pde1a ZDB-PUB-140513-205; (increased curvature) WT + MO1-pde1a ZDB-PUB-140513-205
- perp (p53 apoptosis effector related to pmp22): (integument rough) WT + MO1-perp ZDB-PUB-041108-3
- pgr: (increased size) pgr<zf723/zf723> (AB) ZDB-PUB-160624-9
- phactr1: (intersegmental vessel disorganized) s843Tg + MO1-phactr1 ZDB-PUB-161030-6
- phf5a: (necrotic) phf5a<hi1373Tg/hi1373Tg> ZDB-PUB-040708-1; (bent) phf5a<hi1373Tg/hi1373Tg> ZDB-PUB-040708-1; (decreased thickness) phf5a<hi1373Tg/hi1373Tg> ZDB-PUB-040708-1; 1 more
- pitx2: (decreased length) WT + MO4-pitx2 ZDB-PUB-120207-8; (kinked) WT + MO4-pitx2 ZDB-PUB-120207-8
- pkd2: (curved dorsal) pkd2<hi4166Tg/hi4166Tg> ZDB-PUB-040708-1; (increased curvature) WT + MO3-pkd2 ZDB-PUB-140513-205; (curved dorsal) WT + MO3-pkd2 ZDB-PUB-100427-12
- pkn2a: (curved ventral) WT + MO1-pkn2a ZDB-PUB-151109-1
- plcg1: (curved) plcg1<m582/m582> (AB) ZDB-PUB-970210-24; (necrotic) plcg1<hi2335Tg/hi2335Tg> ZDB-PUB-040708-1; (curved dorsal) plcg1<hi2335Tg/hi2335Tg> ZDB-PUB-040708-1
- pleca: (curved) WT + MO1-pleca ZDB-PUB-150414-8
- plecb: (curved) WT + MO1-plecb ZDB-PUB-150414-8
- plk1: (degenerate) plk1<hi1856Tg/hi1856Tg> ZDB-PUB-040708-1; (decreased thickness) plk1<hi1856Tg/hi1856Tg> ZDB-PUB-040708-1
- plk4: (anterior-posterior axis curved) AB/TU + MO2-plk4 + MO3-plk4 ZDB-PUB-170214-276
- plod3: (curved) mgt<m635/m635> (AB) ZDB-PUB-970210-10; (motor neuron axon guidance process quality) plod3<tv205a/tv205a> ZDB-PUB-990830-6
- plrg1: (decreased thickness) plrg1<hi3174aTg/hi3174aTg> ZDB-PUB-040708-1; (decreased length) plrg1<hi3174aTg/hi3174aTg> ZDB-PUB-040708-1
- pls3: (bent) zf195Tg + MO2-pls3 ZDB-PUB-240915-13; (anatomical axis bent) zf195Tg + MO2-pls3 ZDB-PUB-131107-1
- plxnd1: (lymph vasculature misaligned with trunk intersegmental vessel) plxnd1<fov01b/+>; plxnd1<nz75/+>; nz101Tg/nz101Tg; s843Tg/s843Tg ZDB-PUB-221008-3; (lymphatic system spatial pattern) plxnd1<nz75/nz75>; nz101Tg/nz101Tg; s843Tg/s843Tg ZDB-PUB-221008-3; (lymph vasculature misaligned with trunk intersegmental vessel) plxnd1<nz75/nz75>; nz101Tg/nz101Tg; s843Tg/s843Tg ZDB-PUB-221008-3; 3 more
- pnpla6: (curved) WT + MO1-pnpla6 ZDB-PUB-141207-1
- pnpo: (malformed) AB + MO1-pnpo ZDB-PUB-191017-6; (curved ventral) AB + MO1-pnpo ZDB-PUB-191017-6; (morphology) AB + MO1-pnpo ZDB-PUB-191017-6
- pogza: (necrotic) WT + MO1-pogza ZDB-PUB-151109-1; (curved ventral) WT + MO1-pogza ZDB-PUB-151109-1
- pola1: (curved) pola1<hi1146Tg/hi1146Tg> ZDB-PUB-040708-1; (decreased size) pola1<hi1146Tg/hi1146Tg> ZDB-PUB-040708-1; (necrotic) pola1<hi1146Tg/hi1146Tg> ZDB-PUB-040708-1; 1 more
- pole2: (necrotic) pole2<hi783Tg/hi783Tg> ZDB-PUB-040708-1
- polr1a: (decreased thickness) polr1a<hi3639Tg/hi3639Tg> ZDB-PUB-040708-1
- polr1f: (has fewer parts of type motor neuron axon) polr1f<hi2573aTg/hi2573aTg> (AB/TU) ZDB-PUB-100910-14; (nerve truncated) polr1f<hi2573aTg/hi2573aTg> (AB/TU) ZDB-PUB-100910-14; (has fewer parts of type nerve glial cell (sensu Vertebrata)) polr1f<hi2573aTg/hi2573aTg> (AB/TU) ZDB-PUB-100910-14; 2 more
- polr2d: (cell death increased occurrence) polr2d<agu8/agu8> (AB) ZDB-PUB-200810-20
- polr2g: (atrophied) polr2g<hi3685Tg/hi3685Tg> ZDB-PUB-040708-1; (decreased thickness) polr2g<hi3685Tg/hi3685Tg> ZDB-PUB-040708-1; (decreased pigmentation) polr2g<hi3685Tg/hi3685Tg> ZDB-PUB-040708-1
- polr3b: (curved) AB + MO1-polr3b ZDB-PUB-230119-1
- porcn: (shortened) TL + MO1-porcn ZDB-PUB-120227-12
- pou5f3: (decreased length) pou5f3<hi349Tg/hi349Tg> ZDB-PUB-040708-1
- ppargc1a: (curved ventral) ppargc1a<sa13186/sa13186> (TU) ZDB-PUB-201120-93; (curved ventral) TU + MO1-ppargc1a ZDB-PUB-201120-93
- ppfia3: (decreased distribution) s843Tg + MO1-ppfia3 ZDB-PUB-161124-16
- ppp1r12a: (nerve truncated) ppp1r12a<hi2653Tg/hi2653Tg> (AB/TU) ZDB-PUB-100910-14; (has fewer parts of type nerve glial cell (sensu Vertebrata)) ppp1r12a<hi2653Tg/hi2653Tg> (AB/TU) ZDB-PUB-100910-14; (has fewer parts of type motor neuron axon) ppp1r12a<hi2653Tg/hi2653Tg> (AB/TU) ZDB-PUB-100910-14; 2 more
- ppp2r2d: (curved) AB + MO1-ppp2r2d ZDB-PUB-190706-6; (curved) AB + MO2-ppp2r2d ZDB-PUB-190706-6
- ppp4ca: (posterior region decreased size) WT + MO3-ppp4ca + MO5-tp53 ZDB-PUB-120522-11; (posterior region decreased size) WT + MO4-ppp4ca + MO5-tp53 ZDB-PUB-120522-11
- ppp4cb: (posterior region decreased size) WT + MO1-ppp4cb + MO5-tp53 ZDB-PUB-120522-11; (posterior region decreased size) WT + MO2-ppp4cb + MO5-tp53 ZDB-PUB-120522-11
- prdm13: (curved) prdm13<sa16464/sa16464> (AB) ZDB-PUB-220408-11
- prickle1a: (condensed) WT + MO1-prickle1a ZDB-PUB-030728-18
- prkcsh (PRKCSH beta subunit of glucosidase II): (curved dorsal) WT + MO1-prkcsh ZDB-PUB-091023-19; (malformed) WT + MO1-prkcsh ZDB-PUB-091023-19
- prmt5: (decreased amount) WT + MO1-prmt5 ZDB-PUB-210622-52; (decreased amount) prmt5<zf3624/zf3624> ZDB-PUB-210622-52; (increased amount) prmt5<zf3624/zf3624> ZDB-PUB-210622-52
- prnpb: (neuromast decreased amount) prnpb<ua5004/ua5004> (AB) ZDB-PUB-180616-4
- prnprs3: (neuromast decreased amount) prnprs3<ua5001/ua5001> (AB) ZDB-PUB-180616-4
- prok2: (decreased amount) AB + MO1-prok2 ZDB-PUB-180317-5
- prox1a: (anterior region lacks all parts of type thoracic duct) prox1a<i278/i278>; hu5333Tg; hu7135Tg ZDB-PUB-140502-14
- prpf4 (pre-mRNA splicing tri-snRNP complex factor PRPF4): (curved) prpf4<tsu5is/tsu5is> ZDB-PUB-180904-3; (curved) prpf4<tsu243Tg/tsu243Tg> ZDB-PUB-180904-3; (decreased length) prpf4<tsu243Tg/tsu243Tg> ZDB-PUB-180904-3
- psd2: (curved ventral) WT + MO1-psd2 ZDB-PUB-151109-1
- psen1: (melanocyte decreased amount) WT + MO3-psen1 ZDB-PUB-090706-9
- psen2: (melanocyte decreased amount) WT + MO2-psen2 ZDB-PUB-090706-9
- psenen: (apoptotic process increased occurrence) WT + MO1-psenen ZDB-PUB-060210-19
- psm10: (curved dorsal) psm10<zf126/zf126> (AB) ZDB-PUB-080826-21
- psm11: (curved dorsal) psm11<zf127/zf127> (AB) ZDB-PUB-080826-21
- psm2: (curved dorsal) psm2<zf120/zf120> (AB) ZDB-PUB-080826-21
- psm5: (curved dorsal) psm5<zf121/zf121> (AB) ZDB-PUB-080826-21
- psm6: (curved dorsal) psm6<zf122/zf122> (AB) ZDB-PUB-080826-21
- psm7: (curved dorsal) psm7<zf123/zf123> (AB) ZDB-PUB-080826-21
- psm8: (curved dorsal) psm8<zf124/zf124> (AB) ZDB-PUB-080826-21
- psm9: (curved dorsal) psm9<zf125/zf125> (AB) ZDB-PUB-080826-21
- psmd3: (curved ventral) WT + MO1-psmd3 ZDB-PUB-151109-1
- psmd7: (decreased thickness) AB + MO1-psmd7 ZDB-PUB-100105-30
- ptger4a: (curved ventral) WT + MO2-ptger4a ZDB-PUB-140901-1
- ptgs1: (curved ventral) WT + MO1-ptgs1 ZDB-PUB-140901-1; (curved ventral) TU + MO1-ptgs1 ZDB-PUB-201120-93
- ptmab: (curved) WT + MO1-ptmab ZDB-PUB-130923-13; (curved) WT + MO2-ptmab ZDB-PUB-130923-13; (curved) WT + MO1-ptmab + MO2-ptmab ZDB-PUB-130923-13
- ptpro: (deformed) AB + MO2-ptpro ZDB-PUB-130211-5; (deformed) AB + MO1-ptpro ZDB-PUB-130211-5
- pxdn: (curved dorsal) EKW + MO1-pxdn ZDB-PUB-140213-16
- pycr1a: (neurotransmitter decreased amount) pycr1a<cy51/cy51> (AB) ZDB-PUB-190517-1
- pycr1b: (shortened) WT + MO2-pycr1b ZDB-PUB-150414-9
- pygma: (curved ventral) AB + MO2-pygma ZDB-PUB-191121-12
- qtman: (curved) AB + MO1-gtdc1 ZDB-PUB-170404-16
- rac2: (neutrophil decreased amount) rac2<uwm32/uwm32>; uwm7Tg ZDB-PUB-161113-3
- racgap1: (apoptotic) racgap1<ta52a/ta52a> ZDB-PUB-160625-7; (increased distribution) racgap1<ta52a/ta52a> ZDB-PUB-160625-7; (increased amount) racgap1<ta52a/ta52a> ZDB-PUB-160625-7
- rad21a: (degenerate) rad21a<hi2529Tg/hi2529Tg> ZDB-PUB-040708-1; (decreased thickness) rad21a<hi2529Tg/hi2529Tg> ZDB-PUB-040708-1
